Organism: Homo sapiens
Source: miEAA, miRPathDB GO Biological process mature

microRNAs (24):
- hsa-miR-22-3p
- hsa-miR-6826-5p
- hsa-miR-625-3p
- hsa-miR-181a-5p
- hsa-miR-200b-3p
- hsa-miR-4638-3p
- hsa-miR-27a-3p
- hsa-miR-126-3p
- hsa-miR-494-3p
- hsa-miR-451a
- hsa-miR-199a-3p
- hsa-miR-138-5p
- hsa-miR-34a-3p
- hsa-miR-133b
- hsa-miR-210-3p
- hsa-miR-875-5p
- hsa-miR-200c-3p
- hsa-miR-23b-3p
- hsa-miR-34b-5p
- hsa-miR-196b-5p
- hsa-miR-422a
- hsa-miR-144-5p
- hsa-miR-378b
- hsa-miR-34a-5p

microRNA set: negative regulation of oxidative stress-induced cell death
